# short-rib thoracic dysplasia 18 with polydactyly

Organism: Rattus norvegicus
Source: Alliance of Genome Resources disease annotations
Evidence codes: IEA electronic annotation

An asphyxiating thoracic dystrophy that has material basis in homozygous mutation in the IFT43 gene on chromosome 14q24.

Associated genes (1):
- Ift43 (intraflagellar transport 43): implicated via orthology, IEA based on IFT43 (Hsa)

Identifier: DOID:0080293
Synonyms: SRTD18
Parent terms: is a asphyxiating thoracic dystrophy; is a autosomal recessive disease
